congenital myopathy 17
Caenorhabditis elegans, Alliance of Genome Resources disease annotations

A congenital myopathy that is characterized by hypotonia and respiratory insufficiency present at birth with associated with high diaphragmatic dome on imaging and that has material basis in homozygous mutation in the MYOD1 gene on chromosome 11p15.

Identifier: DOID:0081349
Synonyms: CMYO17; CMYP17; congenital myopathy with diaphragmatic defects, respiratory insufficiency, and dysmorphic facies; MYOD1-RELATED CONDITION; MYODRIF; MYOPATHY, CONGENITAL, DUE TO MYOD1 DEFICIENCY
Parent terms: is a autosomal recessive disease; is a congenital myopathy; is a respiratory failure; is a Facies
Evidence codes: IEA electronic annotation

Associated genes (1):
- hlh-1 (Myoblast determination protein 1 homolog): implicated via orthology, IEA based on MYOD1 (Hsa)
